# TFAP2C

Organism: Homo sapiens
Source: Harmonizome dataset JASPAR Predicted Transcription Factor Targets
Set type: transcription factor
Association: target gene-transcription factor associations predicted using known transcription factor binding site motifs
Measurement: association by computational motif search

transcription factor AP-2 gamma (activating enhancer binding protein 2 gamma). The protein encoded by this gene is a sequence-specific DNA-binding transcription factor involved in the activation of several developmental genes. The encoded protein can act as either a homodimer or heterodimer with other family members and is induced during retinoic acid-mediated differentiation. It plays a role in the development of the eyes, face, body wall, limbs, and neural tube. [provided by RefSeq, Jul 2008] (NCBI Entrez Gene Database, 7022)

Genes (1482):
ACSM2B, PPP3CA, BMP10, TTYH2, LRIG1, RAB43, HOXB5, ZGPAT, PLXDC1, NFU1, SHANK2, RYR2, MTERF3, ZMYND12, C5orf52, SQSTM1, CCDC9B, CHMP5, GPR139, KCNG1, SPRED2, SPMIP4, EIF5AL1, ZBTB21, FOXK1,
TRH, RTN4IP1, RAVER2, CCDC28B, DOCK8, TRIM6, CDT1, AKAP6, KRT71, PAICS, BAG1, SIGLEC7, ADGRA2, ABCA9, XCL2, CARD19, KRT74, HLA-DQA1, CEACAM5, GPR20, DIPK1C, TH, CYFIP2, LPP, RAP1GAP2,
MYO7A, GAA, PDE8A, DDR1, HNRNPH1, SLC49A3, MTFR1L, LRRC14, POFUT2, CTHRC1, GGCX, RABL6, SLC8B1, GNAS, POTEA, TIMM22, MRPS2, SRSF12, NDUFS6, HIVEP3, LRAT, SOD2, MTARC1, ZNF557, ZFP36,
ZDHHC1, AHNAK2, CRK, CAPZA1, PPP1R3D, EME1, SLC25A5, DCAKD, KRTAP10-8, LRRC4B, PTPRA, TMC5, SMG7, SIGLEC12, SEMA6D, RAB42, NSG1, SH3TC2, TNFRSF10C, SCN4B, SCAF8, MYO5A, FCF1, TP53INP1, CEP43,
SANBR, HLA-G, ZSCAN25, IMP3, PSMB1, CCDC169-SOHLH2, TNS3, TP73, NUDT14, NSD1, MRI1, SNAP25, TNFRSF25, YWHAG, C1QL1, TFAP2D, ZNF558, TFAP2C, ANGPTL6, TPSAB1, FSCN2, DIPK1B, GAS2L1, NIPAL2, PLPPR2,
HAPLN3, DCAF4, AGGF1, ERAL1, POMT1, CCDC144A, ZIM3, WTAP, SLC12A9, BARHL1, ARHGAP26, FARP1, CASKIN1, RB1CC1, DLGAP1, TSNARE1, IFT20, HK1, GTF2H4, MAP1LC3A, SLC2A3, GDF5, NHERF1, WNT2B, TSHZ2,
MTUS1, EML1, C19orf12, SLC25A29, CFAP69, PFN4, EIF4A1, MRPL23, CSF2RA, HIF3A, ARC, UBTD2, FOXF2, ZBTB48, XCL1, PHYHIPL, ENTPD8, TGFB1, CHST3, SUSD3, KCNIP4, LNX2, GATD1, HSPA6, MIDEAS,
MMEL1, GBX2, SEC14L3, RBMY1E, INAVA, DUSP7, TRIM41, LHX2, MAB21L4, CRACR2A, CNBD1, LINC02897, PHYHD1, ZSCAN21, CPXCR1, FAM133B, SLC71A2, BCAR1, IDS, SLC27A6, CC2D2A, TERF1, DCAF13, MUSTN1, FMNL1,
EGR3, B4GALNT4, LRRC75B, ST3GAL4, BATF3, SLC39A3, RNF2, ENO2, PIP5K1B, ELOA, TEKT2, GTPBP3, IRX2, DCP1A, ACVRL1, FADD, OTOS, TBP, FBXL6, FOXK2, HERC2, RGS10, MTRFR, DQX1, PODXL,
TUBB1, KLF10, TRAPPC9, OSBPL7, ST18, DND1, GPR18, SMTNL2, UFSP1, AGFG2, CABP2, VEGFA, ERMAP, C4A, UBE2G1, REPS2, ST6GAL2, KCNC4, CXorf49, CCDC40, JUNB, C1QA, ABLIM1, ZNF114, PMP22,
TJAP1, CCNC, TMEM60, IER3, AOC2, CUL4A, CLPS, SERPINA5, PRAC1, GTF2H5, ADAM15, LETM2, BTN3A2, BLTP2, B3GALNT1, MFSD12, PID1, ANAPC1, PDLIM7, AKR7A2, KRT32, CDC14A, ZNF500, BTBD19, OR51I2,
C4B, CCDC38, TEX19, KCNAB2, TSPAN4, GIGYF1, PPARGC1B, GNB5, CCDC146, URB2, STEAP2, TBC1D10B, SLC10A4, TMPRSS4, TRPC5, DSCAML1, RTN4R, SELENOO, GCSAML, GJB1, CXXC5, CSE1L, SLC66A1, HTRA1, TPD52L2,
MYH6, MTMR4, CNEP1R1, GPR50, MDH1, ZNF236, FUT8, SEC11C, TRIP11, RMND5A, ANTXR2, LIN7B, MSH4, AQP3, SLC34A1, NKX2-3, FAM169BP, NFE2, SRRM2, MRPL16, TNNT3, CDKN2A, MIER1, UBTF, VASH2,
PAOX, BCKDHB, DNAJC17, ITGB8, INS, FABP3, FAM217B, RFXANK, GJA3, PEX5L, TNFRSF14, PDXP, ACKR1, SNAP47, UBE2D1, ADCK5, TRIM21, GOLGA3, ADSS1, IFIH1, MYL5, SLC25A47, POLR2J2, DGKH, FLNC,
MICALL2, SIRPD, OXCT2, KSR2, NCR2, NRIP3, ECHDC1, JAG1, SMPD2, NFKBIA, CPT1A, CBY3, TRAPPC4, UCP2, SLC12A6, WRAP53, TWSG1, DUX4L7, KCNJ13, PTGDR2, HOMER2, LY86, PDGFA, CACFD1, ZNF415,
WDFY2, STX1B, ACTN2, CASP4, BRMS1, CPNE7, ANKRD33B, ACE, CEL, PBOV1, PTK6, TBC1D10C, ZNF653, CHIA, TCAP, DIDO1, OARD1, TCF25, HSD11B2, ROBO4, HERC3, PDGFB, AHNAK, TNIK, RARRES2,
HES1, SRM, DDI2, NINL, NR1I2, PHF20, RGPD8, CDC25B, ZDHHC21, EARS2, DOK7, ENO1, NOD1, CABP1, CDCP1, SLC24A2, LIMK2, TULP3, SLC20A2, MED23, TPMT, NCS1, GPD1L, FHIP1A, FKBP7,
CDH16, GNAI2, CCDC159, ZNF682, CCDC71, CERK, ZNF805, FDXR, EEF1A2, NBPF1, ZNF853, VASN, TAF11, HPCA, UQCRC1, SERPINI1, GNRH2, OR9Q1, MAST1, CAPN15, HOXB7, TP53I11, RPL18A, MITD1, CHI3L2,
TEX2, TIPE3, PRKAG2, NXT2, TAGLN, CFAP46, PNMA5, VSX1, CYB561D1, IFITM2, NLRX1, PLCB3, FBXO43, NLGN3, CLUL1, LDLRAD4, KRI1, RERG, TM2D2, NR3C1, BIN1, PIGX, RBFOX3, LTBP1, KANK4,
ESPN, ZNF485, SCD5, CYBC1, ADGRL1, PRNP, POLR2L, TDRD10, CHAT, CALML3, CAMTA2, CACNB2, GATD3, CSTF2, ANKRD46, GMPR2, CFAP251, VPS35L, MCUR1, OCIAD2, FUT7, SSMEM1, DMTF1, FAM120A, MACROH2A1,
CXorf49B, DDX55, ACOX3, CNBP, TBC1D22B, DGUOK, RUSF1, FGF4, TTLL9, DCTN4, FXYD7, PRR5L, GSG1L, BRD2, DERL2, KIAA0040, WNT4, METRN, BRD4, CLK3, HIBADH, COMT, CCDC68, ALDH3A1, RTEL1,
NME7, RFFL, RBL2, FAM24A, ASB11, JDP2, CCDC85C, ZNF358, CSK, COBL, NINJ1, CCDC169, SLC41A1, CLK1, CACNB4, NAA30, SLC66A1LP, VCX, TCEAL7, AGAP11, SEC24B, DRD2, LRWD1, TLX3, ITGAV,
ADGRD1, RASD1, SLC39A14, ABCF2, HSD17B10, MIS12, NAE1, ABCA2, PRDX2, TMCO4, PCIF1, C11orf24, ATG16L2, RCCD1, PACSIN3, PCED1A, KRT16, CREM, C5orf47, USP12, NDUFAF3, EGLN2, SLC34A3, ADIG, RAMP3,
ZNF141, IFI6, FATE1, CLEC11A, ZNF579, ADPRHL1, FBLN2, EPS8, MACROH2A2, FAM76A, NCBP2, GCNT1, C18orf32, CMTM7, ACTL8, RGPD5, UQCRH, SNAP29, MMAA, DDX25, TRIOBP, CXCL14, FCHO2, SLC22A7, CLDN3,
OTX1, KCNS2, ARHGAP11A, MSRB1, PBX4, CALML4, BMP7, TESMIN, TENT5B, C22orf31, PLXNA2, FCN3, PMM1, RFWD3, MAP2K3, DNAJB14, C10orf95, KLF11, KBTBD12, ECEL1, SYNE3, PLEKHG5, TMEM127, SLC6A12, CRELD2,
HMGN4, LRTM2, HGFAC, SLC25A42, EMILIN3, CDC42EP1, MS4A8, RNASE4, OCLM, MARK4, ENOSF1, CHRNA4, ATP5ME, ALDH1A2, EBF2, PPM1D, TULP1, CTSW, PPIF, TRIM47, PWWP2B, C16orf86, SLC45A4, RPAIN, RIPK2,
CDC123, OBSCN, VAPA, TNFRSF18, SLC8A3, CHRND, FOXP3, FAM217A, CLTB, RPS23, IGFALS, IGFBP4, CYP3A7, ROMO1, ACSL1, ASL, STKLD1, MYL12B, BHLHE23, SFTPA1, OXSR1, MPZL1, LMNTD2, PKP3, LIFR,
ZNF585A, ZNRF4, DUSP6, JMJD8, TCHP, HNF1A, SKP2, PABPC1L2B, CARD9, SELENOK, RBMY1J, GRAMD2A, SIPA1, GLI4, HEMK2, SPMIP9, AIRE, IQGAP2, PSMA1, CFAP157, RAPGEF1, NRXN1, SLC1A7, TRIM6-TRIM34, KLHL2,
SLC12A3, ITIH1, PRSS36, TRABD, ZFP14, LCN10, L3MBTL4, LRP3, USH1G, SFTA2, TEX28, PCOTH, KLHL7, RNASET2, AKAP19, GNAL, ANO7, AP3B2, ABAT, DHX58, GATA4, PMEPA1, CEACAM4, NIPSNAP1, RHOD,
PANX1, DCAF6, PDLIM4, PLEKHN1, PPM1F, TMEM204, FNDC3B, MEPE, HAPLN4, SLC16A8, SH3TC1, SURF2, STK25, CR2, IL10, GSDMD, SEC61A1, SPC25, KAT7, GLB1L2, SLC38A2, F2RL1, SLC2A10, WNK4, CATSPERE,
PIWIL1, CNTNAP3B, MADD, SOX7, DCTN1, CXCR4, FAM9A, SMIM19, FBXL9P, ARHGEF4, DOLPP1, TXNDC17, LRRC26, RP1L1, UBXN8, AGK, ROR1, ASPN, F7, AADAT, IRF2BP2, PRSS56, MYO1C, KIF5B, HNF4A,
TCF20, ADAM8, CDHR5, DIXDC1, KCNJ3, ZNF556, NGEF, RIPOR3, CCL15, FGF1, SCGB1A1, ACVR1, MYADML2, PRAP1, JAKMIP2, MRPL2, PTEN, SLC1A6, PRSS55, MBLAC1, ZNF219, GDF6, CXCL16, CDC25A, HDDC3,
KAT6B, SAFB2, RNLS, ISYNA1, MFF, SLC7A7, ARL13A, WDR86, CNR2, GAMT, MYH10, DDIT4, FOXN1, GPR152, IDH3G, PHLDA2, GPRIN2, MRPS27, CIMIP2A, ADCY7, FUT3, TMEM130, ARHGAP39, BUD31, KAT8,
SLC6A1, TFAP2A, PSG6, GNAT1, VWA1, SLC38A12, AGTRAP, PCBD2, DCLRE1B, GADD45B, RHPN2, CSGALNACT1, RPS21, CLIC3, TUBGCP6, VPS16, HEY2, LONRF3, RHBDD2, KLHL38, ABCC8, ENSA, SPINT2, ADRB3, CSRNP1,
ZNF549, NLRP7, KIF2A, MIOX, RIOK1, SREBF2, C11orf16, TPSB2, AHRR, NBPF11, FAM9B, ITGA2, OSBPL1A, BCL2L14, VGF, NUP210L, FADS3, B3GAT3, MGAT4B, TRIP13, RAB3GAP2, ALDH1L1, WNT9B, GSDMB, DSCC1,
PRKACA, EPC1, CXCL12, SSX4B, MLKL, THNSL2, DKK3, MLN, SKA3, ETS1, CCNF, FBLN1, CCT2, NKD2, NCAPG, RIPOR1, PDE10A, PDIA3, GRK4, CSH1, CYTH1, GPC3, TBX4, GNG13, IZUMO1,
CPSF2, CPSF4L, CARM1, EEF1D, MORC3, CD52, RHEB, EFCAB12, PDXK, GATA6, CSGALNACT2, LZTFL1, CDC42SE2, TMEM160, MIEF2, CEBPB, MAZ, DIPK2A, SERPINE2, VAV3, GPR155, PDE1C, ZNF185, KAT6A, ATRX,
SSTR5, ATP9B, GUK1, UBAC1, C6orf62, TIMM13, DSTYK, ZMYND8, KLC1, TPH1, ZMIZ2, TTC22, COL9A3, SLC25A40, POLR2B, ZNF707, ADAMTSL3, DNAI4, LPXN, PRR35, ZNF792, RASSF1, CCDC127, OPN4, CAB39,
NARF, ALAS1, CENPC, SPMIP8, ANG, FBXO44, RUSC1, PER2, CLDN8, JADE2, TRAF2, RPE, TMEM178A, CDH20, RPL35A, PPOX, CDC45, VAX1, ABI3BP, MPDU1, TPSD1, AK9, CASP6, CXCR3, OSGIN1,
RHBDD3, SLC25A30, SLC7A6OS, CACHD1, CKB, CYB561, ANKS3, TAF1C, SDCCAG8, EAF2, MYT1, PLD5, MIR9-1HG, GPR55, IFNGR2, GPR180, BEAN1, MKI67, RAC1, KCNQ5, IRF8, ZNF76, GALNT14, HES6, SOCS6,
ZIC4, ENTPD7, CANT1, CYFIP1, C1orf52, HCN2, SKIL, SLC6A3, ANGEL1, RIMKLA, DAZAP2, GAD2, GPR17, RASGRF1, IDH1, GET4, CXXC4, SMIM24, TMEM129, LRP8, TUBGCP5, GOLGA5, OSGIN2, NOL7, SPTLC2,
PTER, FBXW12, RPS7, GJC2, SPHKAP, ZNF33A, PFKM, TSC2, FOLR1, COL18A1, IL27RA, TSPY2, ACP5, TGFBR1, ZNF718, DCAF7, RBMY1A1, NTRK1, NETO2, ELAVL4, EPHB6, THBS3, AXIN1, SCMH1, GATA1,
KANK2, RFPL2, TTC31, SLC16A5, OCIAD1, UGT2B10, PPP2R5B, LINC02872, INPP5A, MEIOC, TMEM164, IFT22, DTNB, TRIQK, AIF1, ARV1, PPIL2, SOX8, PPP1R13B, STRA13, HOXA2, CLIC4, HNRNPAB, GPR160, PTP4A2,
PIP4K2C, IRAK4, PGLYRP4, SNAPC2, CYP26A1, ERBB2, TXLNA, VASP, LMX1A, MAMDC4, MCEE, SELPLG, TBC1D9B, DOHH, APOA1, SLC22A13, TYW1, HMGN3, ECHDC3, ARHGEF3, C14orf180, RSRP1, KRTAP4-8, PITRM1, MAP3K7,
TAF1A, CORT, C1QTNF1, WSB1, PLD4, TRIM59, IRAK1, STAMBPL1, ACY1, COG7, JAK2, SLC1A4, POU3F1, PPIA, XTBD1, SSBP3, ZBTB38, RCOR3, ATP8A1, BMP4, CEACAM1, H3-3A, SLC66A3, SBDS, GOLGA7B,
SH2B3, ZNF385A, XAF1, STYXL1, NEK6, IRF7, AMIGO1, SPECC1, TNFRSF6B, FAM167B, BTBD1, PLEKHH1, LST1, A1BG, LYSET, HPD, COX14, LRRC1, PRAF2, MRPL4, DNASE1L1, STRA6, GLTP, PCGF2, DLEC1,
PPP1CA, ZNF331, TMPO, LMO2, COXFA4L3, TNIP3, PIERCE1, MYOCD, RNF32, SIRT1, LRRC20, MTX1, MED4, SBNO2, SOCS7, ZFTRAF1, SUN2, ARSA, CCDC57, HSPA1L, RUNX1, CAPRIN2, AIPL1, PDLIM2, SASH3,
TEKT4, SERTAD2, NRN1L, ZNF207, MIR1-1HG, POLR1D, MRPL36, RORC, ZNF467, ADCY3, HSPA12B, PDK2, CACNA1C, CTCFL, ZNF449, NLRP2, PILRA, TTL, GPSM3, FAAP20, DIP2C, ACP6, TBC1D5, PATZ1, PIGQ,
LY6S-AS1, CAMKK1, SINHCAF, TEX264, ASTE1, PNPLA6, NEU4, EEF2K, AAR2, TAFA5, OTUD5, TCF7, WDR82, PEX11B, ATP6V0D1, NUDT21, PDE4D, ATP6V1C2, HS6ST3, C1orf226, CPSF3, CBFA2T3, SPON2, MSL3, C21orf58,
CHMP4A, GPR146, ZNF235, S100P, RAB11FIP4, GRN, ASMT, TPST2, KLHL24, ANLN, AP2A2, MUC6, UBTD1, TBX22, DENND3, SLC25A22, SLURP1, TMTC2, KLRC1, KCNQ1, GALNTL6, PIBF1, SSC5D, DSN1, PLEKHA3,
SARDH, TLCD2, KIF21B, HSPD1, ANKRD13D, SLCO2B1, ARK2C, VMP1, CSTF3, EHHADH, TNFAIP3, RNF180, MAP1LC3C, TRIP6, PUF60, SMARCD3, DUSP15, CDKN1C, COA8, GLB1L3, MNX1, TUBA3D, MIF4GD, S1PR4, THRSP,
IL11RA, CTNNBIP1, ANKRD28, RUFY1, IL16, SLC35E1, ZNF668, ELFN2, NHSL3, FAF2, LYPD6, RAB1B, PCDH1, F8, RNF103, STAU1, RTP4, PLA2G1B, HMGA1, PLCD1, RASSF5, GNB1L, ZNF696, HOGA1, SFTPA2,
GSTO2, CAPNS1, DNASE1L2, CD99L2, SYT2, BMP2, PCNT, BCAS4, SLC4A2, RET, PAQR6, ZMIZ1, SOX1, CHODL, TLR5, EWSR1, SPATA32, FAM50A, GTPBP2, UBE2QL1, SUGP1, TATDN2, ODF2, STAT6, NPC2,
PWP1, IRF5, MOB3A, CFD, APOOL, BIRC5, L3MBTL1, BCL2L11, CDK5R2, LMNA, KIAA0232, BIRC7, POLR1E, NADK, WDR45, PIPOX, WWP1, TSPAN32, DPYD, TEAD3, CLCNKA, IZUMO4, ZNF597, SAP25, SPRED3,
NEBL, TRAF1, EYA4, DNMT3B, CXCR5, NSMCE3, DRAP1, ZNF366, ANKRD36B, MYO1F, IL17REL, TEPSIN, LHX4, MMD, NCR3, KLK6, KCNJ15, ADNP2, GLE1, LIMK1, PTPN20, SLC38A4, SACK1A, PDE9A, RPL10L,
UBE2E3, PLEKHM1, EIF2A, MYC, CORO2B, VAV2, DTYMK, TRPT1, AGPAT2, PLEC, RAP1B, RAP2B, RPH3AL, TUBA4A, PDSS1, MSL2, RBMY1F, NKX2-1, RBMY1D, LTB4R2, CASP7, ANK1, USP28, INSIG1, ZNF365,
CCDC124, HIKESHI, ARL1, PUS7L, MINAR1, SLC35A4, TSPAN17, LINC02908, AP1B1, SCYL1, ANKRD18A, MYO9A, ANKRD36, IQCH, PEX16, USB1, FOXB1, ALOX5AP, TUBB4B, RAC2, TACC1, HOXC6, ADPRS, CNDP1, TMEM185A,
MAPK11, SMCR8, MAN2A2, DMBX1, IQCC, XKR7, KDM2A, ZFY, PRR7, EPHA1, ANKS6, STAB1, KMT2A, HSF1, CD8B, SLC25A19, PFKFB2, UBE2M, STMN3, PIGU, CHRNA5, TOMM70, ZNF319, NDRG2, DPP6,
BID, GEM, PABIR1, API5, PLCD4, KRT1, LARP1B, ADAMTSL2, EXOC8, KPNA3, CABLES2, KIF9, RBMY1B, CAMK2G, FKBP2, DDC, UNC45A, TFAP4, TMEM132D, HDLBP, ABHD17A, MRPS17, ADRA2C, EHBP1L1, ZNF267,
RUNX1T1, KRTAP1-5, TAFA3, CYP2W1, TPK1, SLC39A11, GNG3

Link: http://www.ncbi.nlm.nih.gov/gene/7022
